microRNA set: intestinal epithelial cell migration (GO:0061582)
Species: Mus musculus
Database: miEAA, GO Annotations indirect mature

microRNAs (6):
- mmu-miR-149-5p
- mmu-miR-17-5p
- mmu-miR-181a-5p
- mmu-miR-3964
- mmu-miR-425-5p
- mmu-miR-541-5p
